FEZF2 (FEZ family zinc finger 2)
Homo sapiens, ChEA3 tissue library, ovary

Content: genes co-expressed with the factor in samples of this tissue

Co-expressed genes (300):
IGFBP1, RP11-493L12.6, CLEC4E, IFNL3, NYAP1, IGFN1, CELA3A, IFNL1, SLCO4A1, ZGLP1, RP11-96C23.12, IL38, HMOX1, CSF1, ICAM3, GDF15, ISM2, RAP2CP1, IFI35, BBC3, NEURL3, RBCK1, SULT1C2, ICAM5, CCM2L,
FOXE1, IFNB1, AC008069.2, GSTA8P, LIF, AC007325.2, TPRA1, IFNL2, DUSP5, CYBA, CLDN2, LOC440461, PADI1, PFKFB3, ENO2, NFKB2, IGFBP6, MNMIP1, COL7A1, KNDC1, PPP2R5B, CITED4, AC254788.1, PPP1R2P1, TNFRSF11B,
SRXN1, LARP7P3, UTF1, IRF7, RP11-927P21.6, PANX2, TRNP1, TNIP1, WSB1, NKX2-4, MTND4P19, LCN1P1, IL6, NPM1P47, APOL1, SPP1, RP11-309L24.4, MICE, NEURL1, TMEFF1, APOL2, FAM25A, RP11-863N1.4, RPL38P4, IER3,
CCND3, FLYWCH1, PCSK1N, ITGB3, PRODH, CAVIN3, ZFHX3, TRIM16L, ANGPTL4, MAPKAPK5P1, HCG4P11, ADM, ZNFX1, RP4-733B9.1, CSF2, AMIGO2, RP11-5A19.5, GAL3ST1, CEBPD, AC006987.5, SULT1C2P2, MAFG, QPRT, IFIT2, SMOX,
SH2B2, HMGN2P34, SMAD3, PPP1R1A, KIFC3, FAM229A, BNIP3, ELOCP22, OSGIN1, MNX1, SLC15A4, CDY4P, SLC17A3, CORO6, CXCL5, MZT1P2, BAIAP2L2, HAS3, A4GALT, IGLVI-63, RP11-356M20.1, RP11-585F1.8, FTH1, SCT, KLHDC7A,
GALNT18, DHRS13, RP11-129H15.1, UBE2Z, CRYM, MYEOV, BCAR1, AKR1C1, RP11-813N20.2, GRIN2D, IFI6, OR4D7P, TRIM74, SH2B3, F8A2, CGB7, CSF3, PHLDA3, PIP5KL1, BATF2, GNA13, RP11-497K15.1, ZNRF2P1, HES4, RP5-998G20.1,
IGLV8OR8-1, BRSK2, AC009502.1, RP11-547L9.1, CTC-507E2.2, RP11-241F15.9, DNMT3B, STUM, CLUHP8, NKX2-3, RP11-443P15.2, FCAMR, FXYD6-FXYD2, SEMA4B, CH17-223I5.1, ALOX12B, CX3CL1, KCNJ16, RCC2P1, SYNGR3, ZC3H12A, RP11-550C4.4, ICAM1, SLX1A, RIMKLB,
RP11-278I4.1, DDIT4, STH, INSIG2, TNFSF9, TMSB10, PRSS57, CDCP1, OGFR, TP53I13, GPR15, OAS1, SQSTM1, FDX2, RP11-411G7.2, HGS, CATSPER1, HELZ2, CYP2C60P, OAS3, SLC38A9, DPYSL4, TCF15, NUP58P1, NFE2L1,
PRTN3, P4HB, PPAN-P2RY11, GALE, BTBD10, AVP, SLC26A11, PRELID2P1, PROSER2, FXYD2, TINAGL1, LRFN4, FIBCD1, FOSL2, RP11-232A1.2, PFKFB4, ABCC3, RELT, SULT1C4, UPK1A, MZT2B, IGLV3-29, ANXA4, RP11-106M3.5, SHFL,
UNC119, PPIAP26, SPSB2, TSKU, LOXL2, EVA1B, NT5C, CTD-2235C13.1, ATP5F1AP1, HMX1, HLA-A, PPP1R3G, GNAI1, DMRTA2, IGLV3-26, SOST, SEMA3B, GUCY2EP, CXCL1, PRR23A, VKORC1, SH3GL1, SPAG9, ACADVL, MTND4LP11,
PFKP, EHBP1L1, RARRES2P2, TOMM20P3, RP11-614F17.1, MARK2P14, AEN, TBC1D3L, DHX58, AC011816.1, PPP1R35, TBC1D20, PML, LYZL6, APBB1IP, SLC3A2, MRGPRX3, CARD19, PSORS1C2, HEXD, RP11-25D10.1, C12orf75, WDR45B, TLE6, GLS,
AC007325.4, HCN2, C8orf58, HAPLN2, GPRC5C, MEX3D, ZFPM1, SOCS1, CXCL2, BCKDK, CLCN7, MTFP1, SAA2-SAA4, SLC39A13, DGCR6, DENND5A, RTN4, BCAR1P1, PPP1R3B, SIRT6, PROCR, LMF2, ABTB2, SLC25A28, PLEKHM1
